Organism: Homo sapiens
Source: miEAA, miRPathDB GO Biological process mature

microRNAs (1):
- hsa-miR-7114-5p

microRNA set: purine nucleobase biosynthetic process
